Gene set: AU565 (part 2 of 2)
Species: Homo sapiens
Database: Harmonizome dataset CCLE Cell Line Gene CNV Profiles
Set type: cell line
Association: gene-cell line associations by copy number variation of gene across cell lines
Measurement: copy number variation by microarray

Low copy number, continued:
EFCAB3, TBC1D3P2, FAM13B, MYOT, PKD2L2, NPY6RP, HNRNPA0, APPBP2, CHCT1, SP2, MIR3202-2, MIR3202-1, MIR718, IRAK1, L1CAM, SP6, TBKBP1, NPEPPS, KPNB1, SCRN2, LRRC46, MRPL10, TBX21, PCTP, TMEM100,
HSPB8, MIR4498, RNF10, POP5, B4GALNT2, GDPD1, SMG8, MIR4729, LOC100505912, LAGE3, PLXNA3, GDI1, FAM50A, SLC10A3, ATP6AP1, WNT3, RPRML, MIR5089, WNT9B, GOSR2, TRIM25, PPM1E, SEPTIN4, MTMR4, AKAP1,
RNF126P1, BAP1, PHF7, PEBP1, RFC5, MAP1LC3B2, LINC00173, INTS2, CDC27, BRCC3, MTCP1, CMC4, FUNDC2, RAB39B, MIR620, SMIM20, SCARNA20, LOC653653, USP32, WFDC21P, DNASE1L1, TAFAZZIN, SNORA70, RPL10, CA4,
ITGA3, RPS6KB1, RNFT1, C17orf67, DGKE, MED13, SUDS3, KLHL3, MIR874, WSCD2, CACNA1G, TMEM187, BGN, WSB2, SPOP, NOS1, FBXO21, EFCAB13, DNASE2, KLF1, SYCE2, GCDH, SNORD41, SKA2, MIR454,
MIR301A, PRR11, NOG, CAMKK2, PALM3, JUNB, DCAF15, PODNL1, IL27RA, RLN3, BRME1, CC2D1A, RTBDN, RNASEH2A, PRDX2, GET3, TRIR, HOOK2, BEST2, MAST1, COQ5, IER2, STX10, MIR4700, UNC119B,
MLEC, ACADS, HNF1A-AS1, HNF1A, NACC1, LYL1, TRMT1, ITGB3, RAD51C, CTAG2, ANAPC4, SEPSECS, MMD, HLF, PI4K2B, SEPSECS-DT, BTNL8, VSIG10, RNFT2, SPRING1, SMIM9, TENM2, CLIC2, MIR639, DNAJB1,
RIMS2, MAP3K14, ARHGAP27, SPATA32, MAP3K14-AS1, FMNL1, HEXIM1, HEXIM2, C1QL1, HIGD1B, SOD3, MIR573, DHX15, SLC34A2, RBPJ, MIR4275, TUBD1, TBC1D3P1-DHX40P1, LINC02089, GIPC1, PTGER1, KIF2B, BTNL3, PPM1D, ADGRE5,
DDX39A, APOBEC3B, GJC1, ADAM11, SSR4, PDZD4, HCFC1, AVPR2, NAA10, RENBP, ARHGAP4, RFX1, GADD45GIP1, RAD23A, DAND5, FARSA, CALR, OASL, P2RX4, FBXW9, DHPS, MAN2B1, WDR83, WDR83OS, LINC00934,
ADGRL1, LOC100507373, ASF1B, SAMD1, PRKACA, LOC113230, MIR181D, MIR181C, MIR24-2, MIR27A, NANOS3, MIR23AHG, MIR23A, MRI1, C19orf53, YJU2B, ZSWIM4, TNPO2, TMEM233, CABP1, SPPL3, CACNA1A, YPEL2, SNORA56, SNORA36A,
MIR664B, IKBKG, G6PD, FAM3A, ADGRA3, ZCCHC4, GFAP, DNAAF19, KIF18B, EFTUD2, SEL1L3, CCDC60, FBXW8, CUEDC1, NDUFB7, MRPS23, CLEC17A, LINC02210, ARF2P, SOST, DUSP3, PRDM4, ASCL4, PWP1, CFAP97D1,
DHX8, ETV4, TNFRSF10C, LOC728739, ACBD4, VIRMA, HSF5, COX11, CD300LG, VEZF1, SRSF1, DYNLL2, MPP3, CCKAR, OPN1LW, ZNF652, PKN1, TEX14, DUSP9, IDH3G, PNCK, PLXNB3, SLC6A8, SRPK3, ABCD1,
BCAP31, PPY, MPP2, FAM215A, TMEM101, NAGS, OSBPL7, ZNF791, ANAPC5, ZNF564, MLXIP, ZNF442, ZNF799, GCN1, TRIM37, TBC1D19, ITGA2B, CMKLR1, STXBP4, NFIX, DKC1, STIM2, ADGRE3, MIR142, MIR4736,
SUPT4H1, TSPOAP1-AS1, CFAP418-AS1, MEOX1, MIR2117, DCANP1, TIFAB, ARL4D, MACROH2A1, LINC02900, CXCL14, MED13L, SMAD5-AS1, LOC389332, VTRNA2-1, SMAD5, NMT1, DCAKD, TOM1L1, TRAPPC9, GBA3, EMD, STH, MEIOC, CCDC43,
ZNF433, ZNF763, DBF4B, ZNF491, ZNF440, CCNQ, HDAC5, G6PC3, UBTF, PYY, LSM12, TMUB2, ATXN7L3, HROB, ASB16-AS1, ASB16, ANKFN1, OR4D1, MSX2P1, ZNF709, MORN3, P2RX7, BCL7A, IL31, VPS33A,
DIABLO, B3GNT4, OR4D2, PSMD9, GAB3, GRN, SLC25A39, MIR105-2, MIR105-1, RUNDC3A, MIR767, FAM171A2, FBXO47, LRRC37A11P, TBC1D22A, TENM1, ZNF833P, NAALADL2, ZNF823, BRIP1, GPR179, MRPL45, F8, TECR, SPMAP1,
MIR4727, SNORA21, CWC25, PIP4K2B, CAMLG, SEC24A, PSMB3, C5orf24, DDX46, RNF43, PITX1, PLEKHM1, LOC644172, SLC25A48, IL9, LECT2, TGFBI, MPP1, XTBD1, SAR1B, MIR4726, MIR4734, PCGF2, MLLT6, CISD3,
NEUROG1, OCM2, TKTL1, TEX28, OPN1MW, OPN1MW2, FZD2, C12orf43, GABRA2, MAPT-IT1, GPATCH8, ZNF563, SH3BP4, ZNF439, ZNF441, CCDC149, SLC4A1, CLIP1, CLIP1-AS1, CCDC62, HCAR3, HCAR1, DENR, HIP1R, ORAI1,
LRRC43, NBR1, CCDC200, TMEM106A, MIR4322, EIF3G, DNMT1, S1PR2, SNORD105, SNORD105B, P2RY11, SHFL, LPO, EPX, MKS1, HPD, SETD1B, LINC01089, GABRQ, LOC100131347, LASP1NB, ZNF627, FAM20A, RHOF, TMEM120B,
ABCB9, VPS37B, EPOP, SOCS7, RPL23, CATSPER3, MIR4461, TXNDC15, PCBD2, MIR21, LOC340074, MIR3661, ZNF20, UBE2B, SKP1, CDKL3, TCF7, MAGEA1, ZNF275, KCNQ3, ZNF878, ZNF69, HCAR2, APOBEC3A_B, ZCCHC8,
RSRC2, NBR2, RNF34, G6PC1, AARSD1, RND2, PTGES3L-AARSD1, VAT1, RPL27, IFI35, PTGES3L, RDH8, TSPOAP1, MPO, CFAP251, SRRM4, FATE1, ACP5, ZNF653, ELOF1, PRKCSH, ODAD3, CNN1, ECSIT, ELAVL3,
RGL3, EPOR, SWSAP1, PPARGC1A, VBP1, CETN2, P2RY10, MIR4328, ZNF625, TRPC7, ZNF44, ZNF788P, TIMM29, YIPF2, ZNF136, ZNF625-ZNF20, LINC00910, FMR1, FMR1-AS1, TMED1, MIR199A1, SPPL2C, IDS, TMEM205, PLPPR2,
RAB3D, ANGPTL8, MAGEA8, ZNF700, ATP2B3, KNTC1, MIR1181, CDC37, TYK2, LINC00671, AOC4P, RUNDC1, CNTD1, VPS25, WNK4, COA3, AOC2, BECN1, RAMP2-AS1, AOC3, RAMP2, PSME3, PPAN-P2RY11, PPAN, C3P1,
PDE4A, ZNF414, ADAMTS10, PRAM1, TASP1, MAGEA3, UBE2Q2P16, OXR1, LILRB3, CNGA2, GPR50, MIR4330, VMA21, MIR452, MAGEA4, LILRA6, CDKN2D, KRI1, ATG4D, MIR1238, S1PR5, FBXL21P, PPP2CA, JADE2, MIR638,
FMR1NB, C19orf38, CARM1, MAPT-AS1, EOLA1-DT, EOLA1, CCDC159, KANK2, MTM1, HMGB3, MTMR1, MIR2114, EOLA2-DT, ZFP92, ZNF844, MBD3L1, MUC16, OR7G3, OR7G1, OR1M1, OR7G2, ZNF558, RPS28, OR2Z1, ACTL9,
NDUFA7, AP1M2, ZGLP1, FDX2, RAVER1, ZNF443, KDM2B, QTRT1, CD320, SLC44A2, MRPL4, FBXL12, ICAM1, ZNF846, OR7E24, ZNF699, ZNF559, ZNF177, ZNF559-ZNF177, COL5A3, OR7D4, ZNF812P, ZNF561, ZNF561-AS1, ZNF562,
ZNF266, ANGPTL6, PLCD3, CIT, OR7D2, UBL5, PIN1, ZNF426, CLTC, MARCHF2, UBL4A, RAB11B, MIR4999, ANGPTL4, RAB11B-AS1, HNRNPM, MAGEA12, MAGEA10, ZNF253, LINC01630, LOC440434, CERS4, SRCIN1, SLITRK4, LASP1,
ABTB3, GPR174, C5orf15, MIR4748, TSPAN16, SPC24, DOCK6, EOLA2, TREX2, C17orf78, DUSP14, PDLIM4, MIR3936, SLC22A4, IL3, SPANXB1, PTRH2, ILF3-DT, ZNF121, ICAM5, ICAM4, ZNF560, HSD17B1, NAGLU, CNTNAP1,
PLEKHH3, CCR10, TUBG2, PSMC3IP, COASY, MLX, TUBG1, EZH1, KANK3, MYO1F, HSPA4, ZCCHC10, SOWAHA, UQCRQ, GDF9, SHROOM1, LEAP2, LOC100533997, MAGEA5P, PCDHA11, ZNF93, ZNF506, P4HA2, GABRE, TESC,
IL4, CCNI2, IL13, SEPTIN8, ARHGAP23, MIR1289-2, VDAC1, DNM2, CES1P1, TMEM185A, MAGEA11, CSF2, HNF1B, DDX52, CD99L2, LHX1, MIR3936HG, ACSL6, SPANXC, LDOC1, LINC00632, SOX3, CDR1, ICAM3, OLFM2,
MIR5010, RETREG3, YWHAEP7, AFF4, CSAG1, PASD1, PRRG3, IL5, KIF3A, RAD50, MAPT, MAGEC2, SPANXN4, UBE2NL, MINAR2, MIR548I4, SLITRK2, MIR506, MIR514B, MIR890, MIR507, MIR508, MIR510, MIR891A, MIR891B,
MIR509-2, MIR888, MIR509-1, MIR509-3, CLEC4G, CD209, CLEC4GP1, SYNRG, MIR2909, MAGEC3, ILF3, ATP6V0A1, TAOK3, IRF1, MIR892A, MIR892B, FCER2, TRAPPC5, MCEMP1, CLEC4M, RETN, PCP2, PET100, STXBP2, XAB2,
SNORD61, AATF, FHL1, MAP7D3, ADGRG4, ARHGEF6, BRS3, CD40LG, MIR934, HTATSF1, LOC100128573, FAM135B, LINC01088, SLC22A5, LOC440300, GOLGA2P7, SPANXN3, MIR514A3, MIR514A2, PCDHA10, LINC00907, INTS6L, SMIM10L2A, ZNF449, EVI5L,
FLJ22184, LYPLA2P2, SNRNP48, CAMSAP3, RBMX, GPR101, MBD3L2, MBD3L3, MBD3L4, MBD3L5, FNIP1, ZNF557, HINT1, LYRM7, MMGT1, SLC9A6, LINC00892, CCL25, SRD5A1P1, MAGEC1, PBDC1, SAXO5, ZNF358, MIR505, CXorf66,
MIR320D2, DHRS11, MRM1, GGNBP2, PIGW, FLJ40288, TMEM98, GRAPL, COL26A1, ZNHIT3, HSF4, MATCAP1, NOL3, FBXL8, EXOC3L1, FBXL9P, TMEM208, ELMO3, E2F4, MIR328, FHOD1, SLC9A5, PLEKHG4, TPPP3, ADAMTS19,
PCDHA9, EDC4, NRN1L, CTXN1, TIMM44, CCL15, CCL18, CCL16, CCL23, CCL3, PCDHA8, PCDHA2, PCDHA3, PCDHA1, PCDHA6, PCDHA7, PCDHA4, PCDHA5, ETDB, NLE1, RAD51D, FNDC8, FLJ25758, CLEC18C, ZIC3,
RIPPLY1, SLC35G3, UNC45B, SLFN14, PEX12, SNORD7, SLFN12L, FGF13, CT45A6, CARINH, SPANXD, SPANXN1, MAGEE2, TTC3P1, MAGEE1, ARHGEF18, PEX11G, MCOLN1, MIR384, CFAP58, CCL11, CCL8, CCL2, DDX19B, MIR4482,
GSTO1, MIR609, MIR936, COL17A1, SFR1, SLK, MAGEA6, ESX1, DSP, ELAVL1, SLC12A4, DPEP3, CTRL, PSMB10, LCAT, TERB1, DYNC1LI2, NAE1, CA7, KCTD19, LRRC36, CIAO2B, CES4A, PDP2, CDH16,
RRAD, SPANXN2, ZNF317, ENKD1, C16orf86, THAP11, NUTF2, NQO1, NOB1, MIR1538, HSD11B2, AGRP, ZDHHC1, TRADD, B3GNT9, MIR632, C17orf75, CCL5, HEATR9, ZNF75D, LYZL6, ZDHHC9, RAB33A, LRRC8E, SNAPC2,
TGFBR3L, CCL14, CCL15-CCL14, ACSBG2, INSR, SLF2, CT55, SMIM10L2B, KAZALD1, TWNK, MRPL43, SFXN3, MIR608, PDZD7, LZTS2, SEMA4G, ZNF830, RFFL, LIG3, RAD51L3-RFFL, CCT6B, ALKBH7, CLPP, PSPN, NDUFB8,
HIF1AN, WNT8B, TMEM132E-DT, RADX, TBC1D8B, MORC4, PSMD10, DNAAF6, PRPS1, COL4A5, RBM41, MIR504, FGF13-AS1, SAGE1, VGLL1, FBN3, NDUFA11, SMG1P7, BRCA1, NRTN, PRR22, CATSPERD, CDH5, LINC00920, INA,
BEAN1, PCGF6, SPACA3, CCL7, AA06, EXOSC6, LOC100506083, DDX19A, MICOS13, RPL36, CFAP43, HSD11B1L, LONP1, FGF16, PSMD11, CDK5R1, ESRP2, NFATC3, DPEP2, PSKH1, PLA2G15, AP2B1, RHOT1, ARGFXP2, BEX5,
NXF4, GPRASP2, TCEAL6, ST3GAL2, PHAF1, CES3, CBFB, VMAC, CAPS, FCSK, SNORD111, SNORD111B, COG4, HPF1, SF3B3, SNORA35, MIR1912, MIR1911, MIR1298, MIR448, MIR764, MIR1264, IL13RA2, LUZP4, ACER1,
SEC31B, ACD, PARD6A, RIPOR1, GFOD2, CENPT, VPS4A, TMED6, NIP7, COG8, PDF, NFAT5, FSTL4, ATP6V0D1, TERF2, MLLT1, ZNF207, RDM1, PLAC1, LINC00629, MIR450A1, MIR450A2, MIR424, MIR503, MIR450B,
MIR542, MIR503HG, PHF6, CCDC160, MIR18B, MIR92A2, MIR106A, MIR363, MIR20B, MIR19B2, XPNPEP2, SASH3, ZNF280C, AIFM1, UTP14A, GPR119, SLC25A14, RBMX2, STN1, GTF2F1, MIR3940, KHSRP, SMIM10, RTL8B, RTL8A,
RTL8C, SLFN5, TMEM132E, SNORA12, CHUK, BLOC1S2, CWF19L1, OLMALINC, SCD, RNF128, PWWP3B, CLDN2, IRS4, TEX13B, TRPC5OS, TSC22D3, VSIG1, GAS2L2, MMP28, PGBDF, RASL10B, TAF15, SH2D3A, GPR108, TRIP10,
ADGRE4P, APOD, TSPAN33, SMO, LOC407835, TPI1P2, TNPO3, MCF2, KCNIP2-AS1, KCNIP2, HPS6, MIR3158-1, MIR3158-2, OGA, FGF8, NPM3, DUS3L, POLL, FBXW4, DPCD, CALHM3, NEURL1, CMTM2, CMTM3, CKLF,
CMTM1, CMTM4, TK2, CKLF-CMTM1, RPEL1, AARS1, TSPAN14, SLFN11, NT5C2, TAF5, SAFB2, MIR1307, TNFSF14, ATP5MK, H2BW2, MYO1D, ZCCHC18, LOC286437, SLC25A53, FAM199X, SLC7A6, DDX28, FBXL7, ARMCX1, ZMAT1,
LINC00630, ARMCX5, TMSB15A, GPRASP1, ARMCX5-GPRASP2, GPRASP3, RAB40AL, TUBB4A, SKAP1, LOC100128568, RANBP3, GPC4, TFDP3, USP26, OR13H1, ENOX2, DENND1C, CRB3, SPOCK1, CARMIL2, RANBP10, TSNAXIP1, CYB5B, MIR514A1, SRPX2,
HPRT1, BCORL1, APLN, MAP2K7, ZNRF4, SLC25A23, SLC25A41, PABIR2, NKX2-3, PABIR3, MOSPD1, SLC25A28, LBX1-AS1, LBX1, TLX1NB, TLX1, ERLIN1, PKD2L1, RFX2, CUTC, ALG13, COL4A6, ADRA2A, RPL13AP6, MIR4680,
BBIP1, PDCD4-AS1, VAV1, MIR4747, C3, SMNDC1, F9, CHSY3, ACTR1A, STRIP2, RAPGEF6, AS3MT, CYP17A1, R3HCC1L, MIR1287, MIR4685, HPS1, PNPLA6, CNNM1, GOT1, TINCR, CD70, SMPD3, SLC7A6OS, CCL13,
CCL1, DUS2, CDC42SE2, IL34, AHCYL2, MIR1972-2, MIR1972-1, TAF7L, RPL36A-HNRNPH2, ARMCX4, ARMCX2, HNRNPH2, TIMM8A, BTK, RPL36A, GLA, TCEAL2, NOX1, CSTF2, XKRX, TNFSF9, MIR140, HS6ST2-AS1, IGSF1, CCL4,
ARHGAP36, NSDHL, UHRF1, CYP2C8, TGIF2LX, CTCF, ACSM6, CHTF8, HAS3, SNTB2, TSPAN6, SYTL4, CRHR1, SH3PXD2A-AS1, ELF4, ENTPD7, ADD3-AS1, BTRC, CPN1, COX15, KCNE5, NXT2, TADA2A, DNMBP-AS1, SERTM2,
NUP62CL, ATG4A, GUCY2F, PAX2, OR4F5, PLIN3, CA10, MIR146B, TMLHE, SATL1, UBE2DNL, TICAM1, SLFN12, SUFU, NUTM2A, PYROXD2, NOLC1, PPRC1, LDB1, BORCS7-ASMT, BORCS7, FUT6, ELOVL3, KEAP1, CES2,
SMC3, PNMA5, DUSP5, PTPRS, PITX3, RHBDL3, CNNM2, VMP1, TMIGD2, SHD, FSD1, MPND, PIPSL, SLC35G1, STAP2, LRG1, LRRC37B, SUZ12, SH3GL1P1, ZNF385B, MTSS2, ARMCX6, ARMCX3, TRMT2B, TMEM35A,
CENPI, DEPDC1B, PLIN4, ADD3, XPNPEP1, STK26, RAP2C, KANSL1, PART1, SEMA6B, CYP26A1, MIR4329, RBMXL3, HHEX, CT83, PLS3, AGTR2, SLC6A14, LCOR, ZFP1, TNMD, UTP4, ZNRF1, LDHD, FLNA,
CAPN6, TCTN3, MLKL, SMARCA1, PRR32, CEP55, C10orf95-AS1, PDCD4, C10orf95, TEFM, PLCE1-AS1, DCX, RTL9, CRIPTO3, TRPC5, ABCC2, BMP6, SHOC2, MARVELD3, IST1, NFKB2, PSD, ATXN1L, ZNF821, FBXL15,
SNORA70D, PHLPP2, MIR7-3, MIR7-3HG, CUEDC2, ANKRD2, C10orf62, UBTD1, SLC68A1, POF1B, ARRDC5, ZNF711, SLFN13, SNORD71, ARL3, SFXN2, MARCHF5, ATP11C, DPP9, MARK2P9, CC2D2B, GOLGA7B, MARVELD1, DPP9-AS1, ENTPD1,
CRTAC1, FUT3, FUT5, ARMH3, TAT, CYP26C1, BCAS3, SORBS1, BLNK, ZFP90, CDH8, SAFB, EBI3, CDH11, FRA10AC1, TIPE1, MYDGF, SH2D4B, MIR4733, SH3GL1, NXF5, MIR4746, GPC3, LOC100506172, MBNL3,
VAC14-AS1, FRAT1, MIR3157, PSMD7, FRAT2, CLEC18A, ZNF518A, CCNJ, AMOT, MIR1277, GABARAPL2, PCDH19, CHST5, ADAP2, DPRXP4, RFWD3, FA2H, TBC1D12, CHCHD3, ATAD5, NOC3L, CPXCR1, PNMA3, HCCAT5, DNMBP,
AMMECR1, SNORD96B, TUBB2B, LINC01011, TUBB2A, LOC100507194, NQO2, HTATSF1P2, CT45A5, MORN4, EXOSC1, PGAM1, HOGA1, ZDHHC16, MYLK2, TPX2, AP1G1, TNKS2, FGFBP3, NUDT9P1, PPP1R3C, TANGO6, TRIM8, BTAF1, CMTR2,
CHST4, ZNF19, ZNF23, AVPI1, PI4K2A, MIR4719, EXOC6, DNTT, OPALIN, HELLS, NRN1, CPEB3, GSTO2, LGI1, YJU2, PRMT7, CLCN3, UTP6, COPRS, PLIN5, DRP2, CHAF1A, SLIT1-AS1, SOWAHD, RPL39,
SNORA69, IL13RA1, UPF3B, RNF113A, NKAP, ZCCHC12, SLC25A5-AS1, PGRMC1, SLC25A5, CYP2C9, TERF2IP, KARS1, BPHL, RIPK1, ADAT1, RNF135, ALDH18A1, PDLIM1, DCAF12L1, GLG1, ID1, MIR3193, NRK, SERPINA7, ACSL4,
HCK, DUSP15, NUTM2D, MIR4645, SERPINB9, SERPINB9P1, SERPINB6, FOXS1, MMS19
